Organism: Drosophila melanogaster
Source: Alliance of Genome Resources disease annotations
Evidence codes: IEA electronic annotation

Associated genes (7):
- eyg (eyegone): implicated via orthology, IEA based on PROP1 (Hsa)
- CG15696 (uncharacterized protein): implicated via orthology, IEA based on Hesx1 (Mmu)
- toe (twin of eyg): implicated via orthology, IEA based on PROP1 (Hsa)
- eIF2γ: implicated via orthology, IEA based on GCD11 (Sce)
- CG32532 (uncharacterized protein): implicated via orthology, IEA based on PROP1 (Hsa), Prop1 (Mmu)
- Lim3 (Lim3): implicated via orthology, IEA based on Lhx3 (Mmu)
- CG7560 (uncharacterized protein): implicated via orthology, IEA based on MTHFR (Hsa)

Further genes annotated to more specific terms (19):
robo1, cDIP, CG44249, CG18095, byn, MAGE, CG42346, Cyfip, Btk, SoxN, atk, ci, robo3, Dna2, D, CG8841, robo2, conv, oc

Disease: hypopituitarism
A pituitary gland disease characterized by the decreased secretion of one or more of the eight hormones normally produced by the pituitary gland.
Identifier: DOID:9406
Synonyms: adenohypophyseal hyposecretion; anterior pituitary hyposecretion syndrome; pituitary hormone deficiency; pituitary hypofunction; pituitary insufficiency
Parent terms: is a pituitary gland disease
Child terms with annotated genes: isolated growth hormone deficiency (9); developmental and epileptic encephalopathy 105 (1); adrenocorticotropic hormone deficiency (1); Culler-Jones syndrome (1); holoprosencephaly 9 (1); Schaaf-Yang syndrome (2); combined pituitary hormone deficiency (11)
